IKKB/IKBKB
Homo sapiens, PTMsigDB

Category: kinase substrate sites curated by PhosphoSitePlus

Substrates and sites (37):
- ASB8 (ankyrin repeat and SOCS box containing 8): S31
- BBC3 (BCL2 binding component 3): S106; S96; S10
- BCL10 (BCL10 immune signaling adaptor): S138; S136; S144; S141; S134
- BCL3 (BCL3 transcription coactivator): S454
- CDKN2A (cyclin dependent kinase inhibitor 2A): S8
- COPS5 (COP9 signalosome subunit 5): S201; T205
- CYLD (CYLD lysine 63 deubiquitinase): S432; S439; S436; S441; S568; S444; S422; S418
- DOK1 (docking protein 1): S450; S446; S439; S443
- EDC4 (enhancer of mRNA decapping 4): S583; S855; S107; S405
- FOS (Fos proto-oncogene, AP-1 transcription factor subunit): S308
- FOXO3 (forkhead box O3): S644
- HTT (huntingtin): S16; S13; T3
- IKBKB (inhibitor of nuclear factor kappa B kinase subunit beta): S177; S181
- IKBKG (inhibitor of nuclear factor kappa B kinase regulatory subunit gamma): S43; S68; S85; S31; S376
- IRF3 (interferon regulatory factor 3): T404; S398; S402; S396; S405
- IRF5 (interferon regulatory factor 5): S446
- IRS1 (insulin receptor substrate 1): S312
- MAVS (mitochondrial antiviral signaling protein): S442
- MTURN (maturin, neural progenitor differentiation regulator homolog): S58
- MYC (MYC proto-oncogene, bHLH transcription factor): S67; S71
- NFKB1 (nuclear factor kappa B subunit 1): S923; S927; S80; S932
- NFKBIA (NFKB inhibitor alpha): S32; S36
- OPTN (optineurin): S513
- PFKFB3 (6-phosphofructo-2-kinase/fructose-2,6-biphosphatase 3): S269
- RAPGEF2 (Rap guanine nucleotide exchange factor 2): S1254
- REL (REL proto-oncogene, NF-kB subunit): S557
- RELA (RELA proto-oncogene, NF-kB subunit): S536; S468; S311; S42; S131; S45; S261
- RELB (RELB proto-oncogene, NF-kB subunit): S472
- RPS3 (ribosomal protein S3): S209
- SNAP23 (synaptosome associated protein 23): S95
- STAT1 (signal transducer and activator of transcription 1): T749
- TMIGD2 (transmembrane and immunoglobulin domain containing 2): S220
- TNFAIP3 (TNF alpha induced protein 3): S381
- TNFRSF1A (TNF receptor superfamily member 1A): S381
- TP63 (tumor protein p63): S43; S51
- TP73 (tumor protein p73): S471
- TSC1 (TSC complex subunit 1): S487; S511
